mmu-miR-15b-5p
Mus musculus, RegNetwork

Targets (1086):
1700025G04Rik 5031410I06Rik 5430421N21Rik Aars1 Aatk Abcc5 Abcg4 Abhd13 Abl2 Abtb2 Acox1 Acsl1 Acsl4 Actn1 Actr2 Acvr2a Adamts18 Adamts5 Adamtsl3 Adgra2 Adgrb1 Adgrl1 Adgrl2 Adissp Adrb2
Afap1l1 Aff4 Agbl5 Agk Ago1 Ago4 Agps Ahcyl2 AI316807 AI837181 Ak4 Akap11 Akap7 Akap9 Akt3 Amer1 Amigo2 Amotl1 Amotl2 Angel1 Ank2 Ankfy1 Ankib1 Ankrd13b Ankrd40
Ankrd55 Anks1 Ap2a1 Apln App Aqp11 Arcn1 Arf3 Arfgap2 Arhgap12 Arhgap20 Arhgap35 Arhgef9 Arid1b Arid4b Arih1 Arl2 Arl3 Arl8b Armcx2 Armcx6 Arpp21 Asb1 Ash1l Asph
Atf7ip2 Atg14 Atg9a Atmin Atn1 Atp13a3 Atp1b4 Atp2b2 Atp6v1a Atp6v1b2 Atp7a Atxn1l Atxn2 Atxn7l3 Atxn7l3b Avl9 AW549877 AW551984 Axin2 B3galt1 B4galt1 B4galt7 Bace1 Bach2 Bag4
Bag5 Baiap2 Baz2a BC018242 Bckdk Bcl11a Bcl2 Bcl2l2 Bcl7a Bcr Bdnf Bfar Bicd1 Bicd2 Bin1 Bloc1s6 Bmpr1a Bmpr1b Bmx Borcs6 Bptf Braf Bri3 Btaf1 Btg2
Btla Btrc C1ql3 C77370 Ca14 Cab39 Cacna1e Cacna2d1 Cacnb4 Cacul1 Cadm1 Calcr Calm1 Camkv Camsap2 Capn6 Caprin1 Capza2 Capza3 Card10 Carm1 Cask Caskin1 Casr Cbx4
Cbx5 Cbx6 Cc2d1b Ccdc28a Ccdc6 Ccn4 Ccnd1 Ccnd2 Ccnd3 Ccne1 Ccnjl Ccnt2 Ccnyl1 Cd164 Cd28 Cd2ap Cd40 Cd59a Cdc25a Cdc27 Cdc37l1 Cdc42ep2 Cdca4 Cdh11 Cdk12
Cdk17 Cdk5r1 Cdk8 Cds2 Cdv3 Cdx2 Cebpzos Cep152 Cep192 Cfap45 Chac1 Chd2 Chd5 Chd6 Chd9 Chek1 Chga Chordc1 Chst8 Chtop Ciapin1 Clasrp Cldn12 Cldn2 Clec2m
Clock Clspn Cluh Cnih2 Cnksr2 Cnn1 Cnot1 Cntnap1 Cobll1 Col12a1 Col24a1 Cops2 Cops7a Cops7b Cpd Cpeb2 Cpeb3 Cpne2 Crebrf Crem Crisp2 Crk Crkl Crtac1 Crtc3
Csde1 Csf1 Csrnp2 Ctdspl Cttnbp2nl Cul2 Cyb561a3 Cyp26b1 Dach1 Dcaf10 Dcaf5 Dcaf7 Dcbld2 Dclk1 Dcp1a Dctn2 Dctn5 Dcun1d4 Ddx1 Ddx19b Ddx3x Dedd Def8 Dennd1b Depdc1b
Desi1 Dhdds Disp2 Dixdc1 Dlc1 Dlk1 Dll1 Dll4 Dlst Dmtf1 Dmtn Dnaja2 Dnajc25 Dolpp1 Dop1b Dsel Dtna Dvl2 Dync1i1 Dyrk1b E2f3 E2f7 Eda Edc4 Efna5
Egln2 Ehhadh Eif1b Eif2b5 Eif3a Eif4b Eif4e Elac1 Ell Elmo2 Elmod1 Emx1 En2 Enah Enpp2 Entpd7 Entrep2 Epb41l4b Epha1 Epha7 Erc2 Erlin2 Erp29 Esrra Esrrg
Etfrf1 Etnk1 Etv3 Exo1 Extl3 Eya1 Ezh1 Faim Fam133b Fam135a Fam171a1 Fam171a2 Fam219b Fam78b Fam91a1 Farp1 Fastk Fat3 Fbxl2 Fbxl20 Fbxl21 Fbxo10 Fbxo21 Fbxo27 Fbxo33
Fbxw7 Fchsd1 Fchsd2 Fermt2 Fgf7 Fgfr1 Ficd Fkbp5 Flot2 Fnbp1l Fndc8 Fnta Fosl1 Fosl2 Foxp2 Frmd4a Frmpd1 Fry Fryl Fsd1 Fubp1 Furin G0s2 G2e3 G3bp2
Garem1 Garre1 Gatad2a Gbf1 Gcc2 Gga2 Ghr Gigyf1 Git1 Glud1 Gm2192 Gna12 Gna13 Gnai3 Gnal Golga1 Gorasp2 Gpatch8 Gpc6 Gpn1 Gpr137 Gpr153 Gpr174 Gpr63 Gramd2b
Grin1 Grm3 Grm7 Gse1 Gsk3b Gskip Hapstr1 Has2 Hat1 Hdc Hdgf Hectd4 Helz Herc3 Hgf Higd1a Hira Hmga1 Hmga1b Hmga2 Hnrnpa1 Hnrnpa2b1 Hnrnph3 Hoxa10 Hoxa3
Hs3st2 Hs3st3b1 Hsd17b7 Hspa4l Hspg2 Htr4 Hus1 Hycc1 Icmt Ifng Ifnk Ihh Il10ra Il25 Il7r Inpp1 Inpp5j Insr Ip6k1 Ippk Irak2 Irf2bp2 Irf2bpl Irs4 Islr
Isoc1 Ist1 Itga10 Itgb4 Itpr1 Jade2 Jarid2 Kalrn Kank1 Katnb1 Kbtbd2 Kbtbd4 Kcna1 Kcnab1 Kcnc1 Kcnc2 Kcnc4 Kcnj2 Kcnn4 Kcnq5 Kctd1 Kctd8 Kdr Kdsr Kif17
Kif1b Kif1c Kif21a Kif5a Kif5b Kif5c Kl Klc2 Klc4 Klhl18 Klhl26 Kmt2a Kmt2c Kpna1 Krit1 Krt14 Ky Lage3 Lalba Lamc1 Lamc2 Lats1 Lats2 Lcn10 Lcorl
Lhfpl4 Lin28b Lipe Litaf Llgl2 Lman2l Lmod1 Lnpep Lonrf3 Loxl3 Lpp Lrig1 Lrig2 Lrp2 Lrp6 Lrrc57 Lrrc58 Lrrfip2 Lrrn3 Lsm11 Lurap1l Luzp1 Lypla2 Lyzl4 Macf1
Man2a1 Map2k1 Map3k3 Map3k4 Map4 Map7 Mapk1ip1l Mapk8 Mapk9 Mapkap1 Mapre1 Mast4 Med1 Med13 Med26 Mff Mfn2 Mgat4a Mgp Mink1 Mknk1 Mlf2 Mllt6 Mlycd Mmd
Mmel1 Mmp2 Mms22l Mnt Mob3b Mob4 Mov10 Mpdu1 Mphosph9 Mpp7 Mras Mrtfb Mtch2 Mtfr1l Mtif3 Mtm1 Mtmr3 Mtmr4 Myadm Myb Mylk Myo1c Myt1l N4bp1 Naa15
Nacc2 Nat8l Nav1 Ncs1 Nebl Necab3 Nectin1 Neto2 Nf2 Nfatc3 Nfkb1 Nfyb Nlgn1 Nlrp4f Nol4l Nos1 Npr2 Nrarp Nrbp1 Nrn1 Nrp2 Nsd2 Nsg1 Nudt4 Nufip2
Nup210 Nup50 Nxph1 Oas1g Ocrl Odz2 Odz3 Ogt Olfm3 Omg Onecut2 Osbpl7 Otub1 Otub2 Otud4 Otud7b Otx1 Pacc1 Pafah1b1 Pafah1b2 Pak5 Pakap Pam Pappa Pappa2
Pard3 Parvb Patj Pbx3 Pcbp2 Pcbp4 Pcdh17 Pcdh9 Pcdha1 Pcdha10 Pcdha11 Pcdha12 Pcdha2 Pcdha3 Pcdha4 Pcdha5 Pcdha6 Pcdha7 Pcdha8 Pcdha9 Pcdhac1 Pcdhac2 Pck1 Pcnx1 Pcsk5
Pdap1 Pdcd4 Pde3b Pdia6 Pdik1l Pdk4 Pdlim5 Pdzd8 Pecam1 Peli2 Peli3 Pex13 Pex5 Phf13 Phf19 Phf20 Phf21a Phip Phkb Phlda3 Phlpp2 Pi4kb Pias1 Pid1 Pik3r1
Pikfyve Pim1 Pip4p1 Pip4p2 Pisd Pitpna Pkdcc Pkib Pla2g15 Plcd4 Plch2 Pld3 Plekha1 Plekhh1 Plpp1 Plpp3 Plrg1 Plxna2 Plxnc1 Pnisr Pnma3 Pnpla6 Polr2h Polr3f Pom121
Pou6f1 Ppat Ppfia2 Ppfia3 Ppif Ppig Ppm1a Ppm1d Ppm1e Ppp1r11 Ppp2r1a Ppp2r1b Ppp2r5c Ppp3cb Ppp6c Ppp6r3 Prdm4 Prkar2a Prkg1 Prrc2c Pskh1 Psmd14 Psme3 Pspc1 Ptchd1
Pth Pthlh Ptpn3 Ptpn4 Ptprd Ptprj Ptprr Ptrh2 Pwwp2b Qki Rab11fip2 Rab14 Rab4b Rab9b Rad23b Rad51d Rad9a Raf1 Ralgapb Ranbp3 Rap2c Rapgef1 Rapgef2 Rarb Rasef
Rasgef1b Rasl12 Rassf2 Rassf5 Rassf8 Rbbp5 Rbbp6 Rbfox2 Rbm6 Reck Reln Ret Retreg2 Rev3l Rftn1 Rfx2 Rfx5 Rgp1 Rgr Rgs8 Ric8a Rictor Rlim Rnf10 Rnf111
Rnf125 Rnf138 Rnf139 Rnf144b Rnf24 Rnf41 Rnf43 Rnft1 Rock2 Rorb Rrad Rragb Rreb1 Rs1 Rsbn1 Rsf1 Rspo3 Rsrc2 Rtf1 Rtl3 Rubcnl Runx1t1 Rwdd2a Rybp Ryr3
Safb2 Sall1 Sall3 Sall4 Samd10 Satb2 Scd1 Scg3 Scg5 Scn4b Scn8a Scoc Sdf2 Sec14l1 Sec24a Secisbp2l Seh1l Sel1l3 Selenoi Sema3a Sema6d Septin11 Serbp1 Serinc1 Sesn1
Sestd1 Setd3 Sgk1 Sh3bgrl2 Sh3gl2 Shcbp1 Shoc2 Shroom1 Siah1a Siah1b Sidt2 Sik1 Sil1 Sinhcaf Sipa1l2 Six4 Six6 Ski Skor1 Slc10a7 Slc12a1 Slc12a2 Slc13a3 Slc20a2 Slc24a3
Slc25a22 Slc25a37 Slc2a3 Slc33a1 Slc35g1 Slc36a1 Slc39a10 Slc41a2 Slc4a4 Slc4a7 Slc4a8 Slc6a11 Slc6a13 Slc6a4 Slc9a6 Slitrk6 Sln Smad2 Smad3 Smad5 Smad7 Smarcd2 Smg7 Smim45 Sms
Smurf1 Smyd5 Sncaip Snrk Snx11 Snx16 Snx27 Snx33 Sobp Socs6 Son Sorcs2 Sos2 Sox5 Sox6 Sp140 Spaca1 Spag7 Spats2l Speer4a1 Speer4d Speg Spen Spry4 Spryd3
Spsb4 Sptbn2 Sptlc1 Spty2d1 Srpra Srrm4 Srsf11 Srsf2 Stim1 Stk31 Stmn1 Stox2 Stradb Strn3 Stx1a Stxbp1 Stxbp3a Stxbp5 Styx Sumo3 Supt16 Suz12 Syde1 Syde2 Syndig1
Syne1 Synj1 Synrg Sypl1 Syt3 Syt4 Tab1 Tab3 Tacc1 Tacstd2 Tada1 Tada2a Tada3 Taf1 Taf15 Taf5 Tarbp2 Tasp1 Tatdn1 Tbl1xr1 Tbp Tbpl1 Tbx21 Tbx22 Tcaim
Tceal9 Tet3 Tex14 Tfap2a Tfap2d Tfap4 Tfg Tgfbr3 Tgif2 Tigar Tle4 Tlk1 Tll1 Tm4sf4 Tmc1 Tmcc1 Tmed8 Tmem101 Tmem121b Tmem135 Tmem14a Tmem154 Tmem183a Tmem255a Tmem33
Tmem74b Tmem87a Tmem87b Tnfaip1 Tnrc6b Top2a Tpm2 Tppp3 Tpt1 Trabd2b Traf3 Tram1 Trank1 Treml1 Trim2 Trim35 Trim68 Trip10 Trp53inp2 Trpc3 Tsc22d2 Tsc22d3 Tspan5 Tspan9 Tspyl2
Ttc14 Ttc21b Ttc39b Ttl Ttpal Tuba1a Tuba4a Tut7 Txlng Txnl4a Txnrd3 Ubap1 Ube2a Ube2j1 Ube2m Ube2q1 Ube2ql1 Ube2v1 Ube4b Ubfd1 Ubl3 Ubn2 Ubr3 Ubtd1 Ubxn10
Uhmk1 Unc119b Unc80 Usp12 Usp14 Usp19 Usp25 Usp42 Usp7 Usp9x Vamp1 Vamp8 Vapa Vapb Vat1 Vegfa Vma21 Vps33b Vps37c Vstm2a Vtcn1 Vwc2l Wap Wapl Wasl
Wbp11 Wdr47 Wdr70 Wdr82 Wdtc1 Wee1 Whr1 Wnt2b Wnt3a Wnt7a Wnt8a Wsb1 Wwp1 Xpo7 Xpr1 Xrn2 Yipf6 Ypel3 Ythdc1 Ywhae Ywhah Ywhaq Zbtb10 Zbtb18 Zbtb34
Zbtb39 Zbtb43 Zbtb44 Zbtb8a Zbtb9 Zcchc2 Zcchc3 Zer1 Zfhx3 Zfhx4 Zfp106 Zfp148 Zfp275 Zfp300 Zfp326 Zfp362 Zfp367 Zfp423 Zfp449 Zfp46 Zfp532 Zfp592 Zfp622 Zfp652 Zfp654
Zfp697 Zfp704 Zfx Zhx1 Zkscan1 Zkscan2 Zmat3 Zmym2 Zrsr2 Zswim3 Zyx
